PMC7940623-41467 2021 21725 MOESM11 ESM.xlsx-Extended Data Table 9 regulons-JUN Extended JUN
Homo sapiens, Enrichr library Rummagene transcription factors

Study: PMC7940623
Set type: gene sets mined from supplementary tables of open-access papers
Resource: https://rummagene.com/

Genes (93):
- ABAT (4-aminobutyrate aminotransferase)
- ABCB6 (ATP binding cassette subfamily B member 6 (LAN blood group))
- ABHD4 (abhydrolase domain containing 4, N-acyl phospholipase B)
- APOLD1 (apolipoprotein L domain containing 1)
- ATF3 (activating transcription factor 3)
- BBS7 (Bardet-Biedl syndrome 7)
- CADM4 (cell adhesion molecule 4)
- CCNL1 (cyclin L1)
- CD63 (CD63 molecule)
- CHRNA6 (cholinergic receptor nicotinic alpha 6 subunit)
- CLP1 (cleavage factor polyribonucleotide kinase subunit 1)
- COL18A1 (collagen type XVIII alpha 1 chain)
- COL3A1 (collagen type III alpha 1 chain)
- CTNNAL1 (catenin alpha like 1)
- CTSO (cathepsin O)
- DTX2 (deltex E3 ubiquitin ligase 2)
- DUSP1 (dual specificity phosphatase 1)
- EGR1 (early growth response 1)
- EGR4 (early growth response 4)
- F11R (F11 receptor)
- FOS (Fos proto-oncogene, AP-1 transcription factor subunit)
- FOSB (FosB proto-oncogene, AP-1 transcription factor subunit)
- GADD45B (growth arrest and DNA damage inducible beta)
- GADD45G (growth arrest and DNA damage inducible gamma)
- GPM6B (glycoprotein M6B)
- GSN (gelsolin)
- HAUS7 (HAUS augmin like complex subunit 7)
- HTR1F (5-hydroxytryptamine receptor 1F)
- ICA1 (islet cell autoantigen 1)
- ID3 (inhibitor of DNA binding 3)
- IDH2 (isocitrate dehydrogenase (NADP(+)) 2)
- IER2 (immediate early response 2)
- ILDR2 (immunoglobulin like domain containing receptor 2)
- IRX6 (iroquois homeobox 6)
- ITGB8 (integrin subunit beta 8)
- JUN (Jun proto-oncogene, AP-1 transcription factor subunit)
- JUNB (JunB proto-oncogene, AP-1 transcription factor subunit)
- KCNN4 (potassium calcium-activated channel subfamily N member 4)
- KIAA1217 (KIAA1217)
- KLF4 (KLF transcription factor 4)
- LAMB2 (laminin subunit beta 2)
- LARP6 (La ribonucleoprotein 6, translational regulator)
- LPAR1 (lysophosphatidic acid receptor 1)
- LRRC20 (leucine rich repeat containing 20)
- MAPK13 (mitogen-activated protein kinase 13)
- MPZ (myelin protein zero)
- NDE1 (nudE neurodevelopment protein 1)
- NDP (norrin cystine knot growth factor NDP)
- NOG (noggin)
- NOTCH1 (notch receptor 1)
- NUP133 (nucleoporin 133)
- OBSCN (obscurin, cytoskeletal calmodulin and titin-interacting RhoGEF)
- PACSIN3 (protein kinase C and casein kinase substrate in neurons 3)
- PAF1 (PAF1 component of Paf1/RNA polymerase II complex)
- PCCB (propionyl-CoA carboxylase subunit beta)
- PLCD1 (phospholipase C delta 1)
- PLEKHA4 (pleckstrin homology domain containing A4)
- POPDC1 (popeye domain cAMP effector 1)
- PPM1D (protein phosphatase, Mg2+/Mn2+ dependent 1D)
- PPP1R14C (protein phosphatase 1 regulatory inhibitor subunit 14C)
- PRMT5 (protein arginine methyltransferase 5)
- PTAFR (platelet activating factor receptor)
- PTN (pleiotrophin)
- PTPN13 (protein tyrosine phosphatase non-receptor type 13)
- RAB40A (RAB40A, member RAS oncogene family)
- RAB40AL (RAB40A like)
- RAB40B (RAB40B, member RAS oncogene family)
- RMDN3 (regulator of microtubule dynamics 3)
- SDC2 (syndecan 2)
- SEMA3B (semaphorin 3B)
- SERTAD1 (SERTA domain containing 1)
- SH3PXD2B (SH3 and PX domains 2B)
- SIN3A (SIN3 transcription regulator family member A)
- SLC10A6 (solute carrier family 10 member 6)
- SLC12A4 (solute carrier family 12 member 4)
- SLC1A5 (solute carrier family 1 member 5)
- SLC2A1 (solute carrier family 2 member 1)
- SLC7A6 (solute carrier family 7 member 6)
- SMAD1 (SMAD family member 1)
- SMG9 (SMG9 nonsense mediated mRNA decay factor)
- SREBF1 (sterol regulatory element binding transcription factor 1)
- SST (somatostatin)
- ST3GAL4 (ST3 beta-galactoside alpha-2,3-sialyltransferase 4)
- STARD3 (StAR related lipid transfer domain containing 3)
- TCP11L2 (t-complex 11 like 2)
- TIMP3 (TIMP metallopeptidase inhibitor 3)
- TOB1 (transducer of ERBB2, 1)
- TTC39A (tetratricopeptide repeat domain 39A)
- TXNRD3 (thioredoxin reductase 3)
- VIM (vimentin)
- YJU2B (YJU2 splicing factor homolog B)
- ZCCHC24 (zinc finger CCHC-type containing 24)
- ZFP36 (ZFP36 zinc finger CCCH-type)
